Organism: Homo sapiens
Source: ChEA3 tissue library, pancreas
Content: genes co-expressed with the factor in samples of this tissue

Co-expressed genes (300):
CASS4, GATA1, ZAP70, TRDC, XIRP2, NFAM1, KIF21B, KRTAP6-2, RP11-1037D22.1, RP11-185J20.2, RP11-294C11.7, RP11-413N13.1, PDE2A, ERC2, IGHVIII-20-2, RP11-294C11.11, CSN1S2AP, PRR9, ZKSCAN7P1, GPR15, RP11-810K23.9, SDAD1P4, NF1P1, OR4N4, LIX1,
OR4N3P, RP11-810K23.10, ENPP3, CSN2, MUCL1, STATH, TCAP, CCN3, UCP1, RP11-82O2.2, RP11-546M4.1, PAGE4, ANKRD26P3, NF1P2, ATP5PDP2, TMEM114, DKK4, OR11J5P, NKD1, APCDD1, SMPX, PRR27, RP11-545E8.1, SYT6, AC171558.1,
FGF3, CTC-447K7.1, STARD3, SELENBP1, ANKRD20A11P, HRH3, CLDN5, SLC26A10P, OR7E101P, ASNSP6, FLT3LG, RPS10P21, CTB-95D12.1, CTD-2233C11.3, TMEM132C, RBFOX1, UBE2V1P11, AC136896.2, RP11-144C9.1, OR11K1P, OLFM3, TRDJ4, ATP5PBP5, NF1P9, PLCZ1,
CHRNA6, RGS13, SLC45A2, ODAM, RP4-718P11.1, C11orf98P1, TPM3P8, DNAH9, CA4, APBA2, NDFIP1P1, UACA, CYP51A1P3, AC136352.3, RPL6P2, RP11-1094M14.8, GNAL, HPS4, ITGA8, AXIN2, RP11-290L7.3, HSPA12A, KRTAP22-2, KRTAP6-3, RP11-495P10.4,
RP11-200A13.3, AR, KRTAP21-1, TLR4, NBPF20, PRDM1, MTND5P40, CHCHD4P2, ANP32BP3, COL6A4P2, RP11-665E10.3, NTM, DEFB136, CEP112, GRIK4, PGBDF, CTD-2218K11.3, WNT16, KCNJ5, DKK3, RP11-11L12.2, POLN, SNX20, RIMS3, RP11-378I6.2,
RP4-655L22.5, RP11-1036F1.1, TWIST2, CRYGN, TRHDE, CDK15, TRAJ58, RP11-928F19.3, CACNA2D3, IL16, RP11-75N20.2, C20orf204, BSX, RP11-315O8.1, RASL11B, RUNX2, TLL1, LAMP5, TBXT, TATDN2P3, KCNA10, RP11-686D22.10, PIK3CD, RP11-528M18.3, NKAIN2,
HEPN1, CNTLN, TCF7, MPEG1, EMILIN2, RP11-1236K1.11, TRAC, JAML, BCL11A, CD4, TTLL7, TMC1, PRSS56, ZNF663P, LSP1, PRR5L, ACAP1, TRBC1, SGCG, ADRB3, TTC29, ISM1, BCL11B, CWF19L2, ENO1P2,
AGXT2, SH2D3C, NCKAP1L, NIN, GIMAP5, CYP4F29P, CD3E, GIMAP2, ROBO3, ARHGAP25, CD34, LSAMP, HLA-DPB1, SLA, CD52, PTPRC, IKZF1, MOB3A, ST8SIA2, GVINP1, AP000567.27, PIK3R5, DOCK8, TMEFF2, WAS,
CTD-2138O14.1, TRAT1, CD2, IQCH, SKAP1, RHOT1P2, GIMAP7, ARHGAP9, ANKFN1, GIMAP4, MYO1F, SEPTIN6, MYO1G, LCP2, TBX21, ABI3, GNLY, ARHGAP15, CYTIP, PTPRCAP, DOCK2, AKNA, CD48, FCRL6, THEMIS,
HCLS1, STK17B, APBB1IP, RCSD1, FGR, SASH1, CX3CR1, NCR1, AC005178.1, GAL3ST4, CPNE6, ZNF831, GZMA, TRAF3IP3, FAM78A, C1orf115, GAS2L2, ARMC5, DISC1, TIPE2, ZEB2, LCP1, DMRT2, SASH3, CD247,
NCF4, ITPR2, TAGAP, RIPOR2, TRGC2, SYK, IL2RB, FYB1, TNFRSF1B, UBASH3A, PRF1, FNBP1, GZMH, AC092421.1, AFAP1L1, SLAMF6, GIMAP6, CLEC10A, ABCC13, LRCOL1, CD53, CD300A, SH2D1A, STK10, HSPA12B,
TMEM71, FLI1, PTPN6, GIMAP1, GAPT, GRIA1, GRAP, NKG7, MEF2C, AL078584.1, EVI2A, IKZF3, PIK3CG, EVI2B, PYHIN1, PTPN22, RFTN1, TNRC6C, AC009950.1, TASL, CNTRL, RASSF2, MEI1, NHSL2, KLRB1

Transcription factor: LEF1 (lymphoid enhancer binding factor 1)
